Cell type: Hematopoietic cell, Artery
Species: Mus musculus
Database: CellMarker 2.0
Cell Ontology: CL:0000988
Papers: Arterial Sca1 + Vascular Stem Cells Generate De Novo Smooth Muscle for Artery Repair and Regeneration. Cell stem cell 2019 (PMID 31883835)
Tissue: Artery
Condition: normal

Marker genes (1):
- Ptprc (protein tyrosine phosphatase receptor type C): experiment (PMID 31883835)
